Organism: Homo sapiens
Source: DGIdb

Targets (4):
- PTGER1 (prostaglandin E receptor 1): agonist; GuideToPharmacology
- PTGER3 (prostaglandin E receptor 3): agonist; GuideToPharmacology
- PTGER4 (prostaglandin E receptor 4): agonist; GuideToPharmacology
- PTGIR (prostaglandin I2 receptor): agonist; GuideToPharmacology

Compound: CICAPROST
